# CK1gamma1 (casein kinase 1 gamma 1)

Organism: Homo sapiens
Source: KEA3, NetworKIN library
Content: substrates predicted by NetworKIN

Predicted substrates (30):
- ANAPC7 (anaphase promoting complex subunit 7)
- APC (APC regulator of Wnt signaling pathway)
- AXIN1 (axin 1)
- CDC25A (cell division cycle 25A)
- CSN1S1 (casein alpha s1)
- CSNK1G1 (casein kinase 1 gamma 1)
- CTNNB1 (catenin beta 1)
- CTNND1 (catenin delta 1)
- DIDO1 (death inducer-obliterator 1)
- DUSP14 (dual specificity phosphatase 14)
- DVL2 (dishevelled segment polarity protein 2)
- DVL3 (dishevelled segment polarity protein 3)
- FOXO1 (forkhead box O1)
- GLI1 (GLI family zinc finger 1)
- GLI2 (GLI family zinc finger 2)
- GLI3 (GLI family zinc finger 3)
- GSK3A (glycogen synthase kinase 3 alpha)
- HDAC3 (histone deacetylase 3)
- KCNA5 (potassium voltage-gated channel subfamily A member 5)
- KCNIP3 (potassium voltage-gated channel interacting protein 3)
- LRP6 (LDL receptor related protein 6)
- MDM4 (MDM4 regulator of p53)
- MYC (MYC proto-oncogene, bHLH transcription factor)
- PER2 (period circadian regulator 2)
- PPP1R14A (protein phosphatase 1 regulatory inhibitor subunit 14A)
- TP53 (tumor protein p53)
- VANGL1 (VANGL planar cell polarity protein 1)
- YWHAB (tyrosine 3-monooxygenase/tryptophan 5-monooxygenase activation protein beta)
- YWHAQ (tyrosine 3-monooxygenase/tryptophan 5-monooxygenase activation protein theta)
- YWHAZ (tyrosine 3-monooxygenase/tryptophan 5-monooxygenase activation protein zeta)
